# High-Grade Squamous Intraepithelial Lesions

Organism: Homo sapiens
Source: DisGeNET, all sources
Class: Neoplastic Process

Score 0.1 to 0.3 (4):
- STS (steroid sulfatase)
- CDKN2A (cyclin dependent kinase inhibitor 2A)
- PYCARD (PYD and CARD domain containing)
- H3P10 (H3 histone pseudogene 10)

Score below 0.1, mostly text-mined (146):
- TP53 (tumor protein p53)
- GSTT1 (glutathione S-transferase theta 1)
- PAX1 (paired box 1)
- PMEL (premelanosome protein)
- STIL (STIL centriolar assembly protein)
- CADM1 (cell adhesion molecule 1)
- PDXP (pyridoxal phosphatase)
- DAPK1 (death associated protein kinase 1)
- HLA-DQB1 (major histocompatibility complex, class II, DQ beta 1)
- HLA-DRB1 (major histocompatibility complex, class II, DR beta 1)
- MIB1 (MIB E3 ubiquitin protein ligase 1)
- CTAA1 (cataract, anterior polar 1)
- EGFR (epidermal growth factor receptor)
- GSTM1 (glutathione S-transferase mu 1)
- KRT7 (keratin 7)
- LNPEP (leucyl and cystinyl aminopeptidase)
- MKI67 (marker of proliferation Ki-67)
- NOS1 (nitric oxide synthase 1)
- NOS2 (nitric oxide synthase 2)
- SERPINB6 (serpin family B member 6)
- TERT (telomerase reverse transcriptase)
- TNF (tumor necrosis factor)
- TP63 (tumor protein p63)
- CCNA1 (cyclin A1)
- HACD1 (3-hydroxyacyl-CoA dehydratase 1)
- CAP1 (cyclase associated actin cytoskeleton regulatory protein 1)
- SORBS1 (sorbin and SH3 domain containing 1)
- RASSF1 (Ras association domain family member 1)
- BRD4 (bromodomain containing 4)
- CCR2 (C-C motif chemokine receptor 2)
- ADCYAP1 (adenylate cyclase activating polypeptide 1)
- PARP1 (poly(ADP-ribose) polymerase 1)
- NR0B1 (nuclear receptor subfamily 0 group B member 1)
- AKT1 (AKT serine/threonine kinase 1)
- ERGIC1 (endoplasmic reticulum-golgi intermediate compartment 1)
- FAS (Fas cell surface death receptor)
- FASLG (Fas ligand)
- AR (androgen receptor)
- BAG1 (BAG cochaperone 1)
- CCND1 (cyclin D1)
- BCL2 (BCL2 apoptosis regulator)
- BMI1 (BMI1 proto-oncogene, polycomb ring finger)
- BUB1B (BUB1 mitotic checkpoint serine/threonine kinase B)
- CDC42 (cell division cycle 42)
- CDH8 (cadherin 8)
- CREM (cAMP responsive element modulator)
- CTNNB1 (catenin beta 1)
- CYP2E1 (cytochrome P450 family 2 subfamily E member 1)
- BRINP1 (BMP/retinoic acid inducible neural specific 1)
- EPHB2 (EPH receptor B2)
- EPO (erythropoietin)
- EPOR (erythropoietin receptor)
- ERBB2 (erb-b2 receptor tyrosine kinase 2)
- FCGR3A (Fc gamma receptor IIIa)
- FHIT (fragile histidine triad diadenosine triphosphatase)
- FUS (FUS DNA/RNA binding protein)
- GNAO1 (G protein subunit alpha o1)
- GP1BB (glycoprotein Ib platelet subunit beta)
- SERPIND1 (serpin family D member 1)
- HIC1 (HIC ZBTB transcriptional repressor 1)
- HLA-DQB2 (major histocompatibility complex, class II, DQ beta 2)
- HP (haptoglobin)
- IBSP (integrin binding sialoprotein)
- ID1 (inhibitor of DNA binding 1)
- IFNG (interferon gamma)
- IGF1R (insulin like growth factor 1 receptor)
- IGF2 (insulin like growth factor 2)
- IGFBP3 (insulin like growth factor binding protein 3)
- IL2 (interleukin 2)
- IL6 (interleukin 6)
- CXCL8 (C-X-C motif chemokine ligand 8)
- IL18 (interleukin 18)
- KLRC2 (killer cell lectin like receptor C2)
- KLRD1 (killer cell lectin like receptor D1)
- KRT17 (keratin 17)
- LGALS3 (galectin 3)
- MAD2L1 (mitotic arrest deficient 2 like 1)
- MAL (mal, T cell differentiation protein (MAL blood group))
- MCM2 (minichromosome maintenance complex component 2)
- MMP1 (matrix metallopeptidase 1)
- MMP2 (matrix metallopeptidase 2)
- MMP9 (matrix metallopeptidase 9)
- MPG (N-methylpurine DNA glycosylase)
- MXI1 (MAX interactor 1, dimerization protein)
- MYC (MYC proto-oncogene, bHLH transcription factor)
- NFKB1 (nuclear factor kappa B subunit 1)
- NKX6-1 (NK6 homeobox 1)
- NNMT (nicotinamide N-methyltransferase)
- PCNA (proliferating cell nuclear antigen)
- PSMA1 (proteasome 20S subunit alpha 1)
- PTEN (phosphatase and tensin homolog)
- PTPN6 (protein tyrosine phosphatase non-receptor type 6)
- RB1 (RB transcriptional corepressor 1)
- RPE65 (retinoid isomerohydrolase RPE65)
- RPS23 (ribosomal protein S23)
- S100A7 (S100 calcium binding protein A7)
- SALL1 (spalt like transcription factor 1)
- CCL2 (C-C motif chemokine ligand 2)
- SFRP4 (secreted frizzled related protein 4)
- SLPI (secretory leukocyte peptidase inhibitor)
- SNAI1 (snail family transcriptional repressor 1)
- SOD2 (superoxide dismutase 2)
- SOX2 (SRY-box transcription factor 2)
- SOX11 (SRY-box transcription factor 11)
- SP1 (Sp1 transcription factor)
- TAFAZZIN (tafazzin, phospholipid-lysophospholipid transacylase)
- TERC (telomerase RNA component)
- SEC62 (SEC62 preprotein translocation factor)
- TOP2A (DNA topoisomerase II alpha)
- TP73 (tumor protein p73)
- TWIST1 (twist family bHLH transcription factor 1)
- UBE2N (ubiquitin conjugating enzyme E2 N)
- UBE3A (ubiquitin protein ligase E3A)
- UVRAG (UV radiation resistance associated)
- VEGFA (vascular endothelial growth factor A)
- XRCC1 (X-ray repair cross complementing 1)
- ZAP70 (zeta chain of T cell receptor associated protein kinase 70)
- ARID1A (AT-rich interaction domain 1A)
- NR0B2 (nuclear receptor subfamily 0 group B member 2)
- HS3ST2 (heparan sulfate-glucosamine 3-sulfotransferase 2)
- CTCF (CCCTC-binding factor)
- HPSE (heparanase)
- CKAP4 (cytoskeleton associated protein 4)
- SEC14L2 (SEC14 like lipid binding 2)
- UHRF1 (ubiquitin like with PHD and ring finger domains 1)
- ZMYND10 (zinc finger MYND-type containing 10)
- RIPK4 (receptor interacting serine/threonine kinase 4)
- OTUD4 (OTU deubiquitinase 4)
- BLTP3A (bridge-like lipid transfer protein family member 3A)
- TCIM (transcriptional and immune response regulator)
- SALL4 (spalt like transcription factor 4)
- PCDH10 (protocadherin 10)
- SOX17 (SRY-box transcription factor 17)
- TET1 (tet methylcytosine dioxygenase 1)
- ARHGAP24 (Rho GTPase activating protein 24)
- SCGB3A1 (secretoglobin family 3A member 1)
- ZNF582 (zinc finger protein 582)
- TAFA4 (TAFA chemokine like family member 4)
- IS1 (Adolescent idiopathic scoliosis)
- CYCSP38 (CYCS pseudogene 38)
- MIRLET7C (microRNA let-7c)
- MIR155 (microRNA 155)
- MIR203A (microRNA 203a)
- MIR205 (microRNA 205)
- MIR409 (microRNA 409)
- MIR1266 (microRNA 1266)

UMLS: C0333875
